# mitochondrial complex I deficiency, nuclear type 26

Organism: Homo sapiens
Source: GenCC gene-disease validity submissions

Genes (1):
- NDUFA9 (NADH:ubiquinone oxidoreductase subunit A9): limited (autosomal recessive, Labcorp Genetics (formerly Invitae)) PMID:5910587 PMID:21617257; strong (autosomal recessive, PanelApp Australia) PMID:22114105 PMID:26425749

Identifier: MONDO:0032630
